purine nucleosidase activity
Caenorhabditis elegans, Gene Ontology annotations

Catalysis of the reaction: a N-D-ribosylpurine + H2O = a purine + D-ribose.

Identifier: GO:0008477
Synonyms: purine nucleosidase reaction
Parent terms: is a hydrolase activity, hydrolyzing N-glycosyl compounds
Child terms with annotated genes: adenosine nucleosidase activity (1); inosine nucleosidase activity (1); xanthosine nucleotidase activity (1)
Aspect: molecular function
Evidence codes: EXP inferred from experiment; IDA direct assay; IEA electronic annotation

Genes annotated directly (1):
- Y43F8C.13 (Nucleoside hydrolase): enables, EXP PMID:12777783; IDA PMID:28218438; IEA
